KMT2A (lysine methyltransferase 2A)
Homo sapiens, RegNetwork

Targets (19):
CREBBP, RNF2, HCFC2, MEN1, BMI1, TASP1, PPP1R15A, KAT8, RBBP5, PLXNB1, FASLG, KMT2A, TAF9, SVIL, HCFC1, WDR5, PPIE, ASH2L, SET
